galanin receptor activity
Xenopus laevis, Gene Ontology annotations

Combining with galanin to initiate a change in cell activity.

Identifier: GO:0004966
Parent terms: is a neuropeptide receptor activity
Aspect: molecular function
Evidence codes: IEA electronic annotation

Genes annotated directly (2):
- galr1.S (galanin receptor 1 S homeolog): enables, IEA
- galr1.L (galanin receptor 1 L homeolog): enables, IEA
